MCL1
Homo sapiens, miEAA, miRTarBase mature

microRNAs (98):
- hsa-miR-26b-5p
- hsa-miR-6749-3p
- hsa-miR-6836-3p
- hsa-miR-519d-3p
- hsa-miR-151a-3p
- hsa-miR-876-3p
- hsa-miR-761
- hsa-miR-4773
- hsa-miR-596
- hsa-miR-29a-3p
- hsa-miR-302b-3p
- hsa-miR-4429
- hsa-miR-1207-5p
- hsa-miR-32-5p
- hsa-miR-6739-5p
- hsa-miR-4452
- hsa-miR-148b-5p
- hsa-miR-320b
- hsa-miR-16-5p
- hsa-miR-101-3p
- hsa-miR-139-5p
- hsa-miR-6747-3p
- hsa-miR-8080
- hsa-miR-144-3p
- hsa-miR-133a-3p
- hsa-miR-34a-5p
- hsa-miR-193a-3p
- hsa-miR-582-5p
- hsa-miR-6778-3p
- hsa-miR-1469
- hsa-miR-518a-5p
- hsa-miR-4763-3p
- hsa-miR-8065
- hsa-miR-125b-5p
- hsa-miR-6783-5p
- hsa-miR-5000-5p
- hsa-miR-17-5p
- hsa-miR-20a-5p
- hsa-miR-1264
- hsa-miR-133b
- hsa-miR-6733-5p
- hsa-miR-93-5p
- hsa-miR-4293
- hsa-miR-30d-5p
- hsa-miR-320d
- hsa-miR-545-5p
- hsa-miR-153-3p
- hsa-miR-320a-3p
- hsa-miR-6757-5p
- hsa-miR-125a-5p
- hsa-miR-6508-5p
- hsa-miR-5193
- hsa-miR-339-3p
- hsa-miR-3153
- hsa-miR-26a-5p
- hsa-miR-29c-3p
- hsa-miR-6829-3p
- hsa-miR-5682
- hsa-miR-6722-3p
- hsa-miR-4270
- hsa-miR-92b-3p
- hsa-miR-106b-5p
- hsa-miR-1909-3p
- hsa-miR-3184-3p
- hsa-miR-3679-3p
- hsa-miR-5688
- hsa-miR-181a-5p
- hsa-miR-7150
- hsa-miR-30c-5p
- hsa-miR-92a-3p
- hsa-miR-200a-3p
- hsa-miR-8067
- hsa-miR-186-5p
- hsa-miR-15a-5p
- hsa-miR-495-3p
- hsa-miR-7702
- hsa-miR-29b-3p
- hsa-miR-4736
- hsa-miR-6791-3p
- hsa-miR-4441
- hsa-miR-7153-3p
- hsa-miR-320c
- hsa-miR-181b-5p
- hsa-miR-660-3p
- hsa-miR-767-5p
- hsa-miR-661
- hsa-miR-6771-3p
- hsa-miR-141-3p
- hsa-miR-7159-3p
- hsa-miR-193b-3p
- hsa-miR-615-3p
- hsa-miR-6871-3p
- hsa-miR-20b-5p
- hsa-miR-892b
- hsa-miR-3127-5p
- hsa-miR-512-5p
- hsa-miR-6754-5p
- hsa-miR-211-3p
